# GOBP_RETINAL_METABOLIC_PROCESS

Organism: Mus musculus
Source: MSigDB 2026.2.Mm, GO biological process

retinal metabolic process

Members (16):
- Sdr16c5 (short chain dehydrogenase/reductase family 16C, member 5)
- Rbp4 (retinol binding protein 4, plasma)
- Rdh11 (retinol dehydrogenase 11)
- Akr1b8 (aldo-keto reductase family 1, member B8)
- Akr1b10 (aldo-keto reductase family 1, member B10)
- Rdh10 (retinol dehydrogenase 10 (all-trans))
- Bco1 (beta-carotene oxygenase 1)
- Aldh1a3 (aldehyde dehydrogenase family 1, subfamily A3)
- Aldh8a1 (aldehyde dehydrogenase 8 family, member A1)
- Abca4 (ATP-binding cassette, sub-family A member 4)
- Bco2 (beta-carotene oxygenase 2)
- Rdh13 (retinol dehydrogenase 13 (all-trans and 9-cis))
- Rpe65 (retinal pigment epithelium 65)
- Cyp1b1 (cytochrome P450, family 1, subfamily b, polypeptide 1)
- Dhrs4 (dehydrogenase/reductase 4)
- Aldh1a2 (aldehyde dehydrogenase family 1, subfamily A2)

Exact source: GO:0042574
